Organism: Gallus gallus
Source: miRDB v6.0
Method: targets predicted by MirTarget, scored from 50 to 100; a score above 80 is most likely real

Predicted targets, score 80 to 90 (2):
- KDM6A (lysine demethylase 6A)
- DBNDD2 (dysbindin domain containing 2)

Transcript models since retired from RefSeq, score 80 or more (1):
XM_015296739

microRNA: gga-miR-6606-5p
